# negative regulation of G2/MI transition of meiotic cell cycle

Organism: Canis lupus familiaris
Source: Gene Ontology annotations
Aspect: biological process
Evidence codes: IBA biological aspect of ancestor; IEA electronic annotation

Any signaling pathway that decreases or inhibits the activity of a cell cycle cyclin-dependent protein kinase to modulate the switch from G2 phase to MI phase of the meiotic cell cycle.

Genes annotated directly (2):
- PDIK1L (PDLIM1 interacting kinase 1 like): involved in, IBA; IEA
- PKMYT1 (protein kinase, membrane associated tyrosine/threonine 1): involved in, IBA; IEA

Identifier: GO:0110031
Parent terms: is a regulation of G2/MI transition of meiotic cell cycle; is a negative regulation of meiotic cell cycle phase transition; is a negative regulation of cell cycle G2/M phase transition
Regulates: negatively regulates G2/MI transition of meiotic cell cycle
